Esrrg
Rattus norvegicus, miEAA, TransmiR Transcription factors precursor

microRNAs (2):
rno-mir-127, rno-mir-433
